Gene list: POMT2-related  limb-girdle muscular dystrophy R14 ORPHA:206559
Species: Homo sapiens
Database: Enrichr library Orphanet Augmented 2021
Set type: genes associated with a disease
Resource: http://www.orphadata.org/

Genes (101):
- BCAR1 (BCAR1 scaffold protein, Cas family member)
- CAP2 (cyclase associated actin cytoskeleton regulatory protein 2)
- CBARP (CACN subunit beta associated regulatory protein)
- EFNB3 (ephrin B3)
- AMOTL2 (angiomotin like 2)
- STK36 (serine/threonine kinase 36)
- KLC2 (kinesin light chain 2)
- MEX3A (mex-3 RNA binding family member A)
- TEAD1 (TEA domain transcription factor 1)
- AGRN (agrin)
- CCN1 (cellular communication network factor 1)
- BMP1 (bone morphogenetic protein 1)
- DAG1 (dystroglycan 1)
- NUMBL (NUMB like endocytic adaptor protein)
- CTXN1 (cortexin 1)
- ARHGEF17 (Rho guanine nucleotide exchange factor 17)
- NLGN2 (neuroligin 2)
- DAB2IP (DAB2 interacting protein)
- PCGF2 (polycomb group ring finger 2)
- TUBB3 (tubulin beta 3 class III)
- EIF4G1 (eukaryotic translation initiation factor 4 gamma 1)
- TRIM45 (tripartite motif containing 45)
- P3H4 (prolyl 3-hydroxylase family member 4 (inactive))
- AADAT (aminoadipate aminotransferase)
- LAMA5 (laminin subunit alpha 5)
- CNOT12 (CCR4-NOT transcription complex subunit 12)
- LARP6 (La ribonucleoprotein 6, translational regulator)
- ENAH (ENAH actin regulator)
- PTPRU (protein tyrosine phosphatase receptor type U)
- SH2D5 (SH2 domain containing 5)
- ACACA (acetyl-CoA carboxylase alpha)
- CDR2L (cerebellar degeneration related protein 2 like)
- FAM171A2 (family with sequence similarity 171 member A2)
- CACNB3 (calcium voltage-gated channel auxiliary subunit beta 3)
- RHBDF1 (rhomboid 5 homolog 1)
- FASN (fatty acid synthase)
- PLXNA1 (plexin A1)
- ZNRF3 (zinc and ring finger 3)
- FERMT2 (FERM domain containing kindlin 2)
- POMT2 (protein O-mannosyltransferase 2)
- CEP170B (centrosomal protein 170B)
- GLIS2 (GLIS family zinc finger 2)
- ASIC1 (acid sensing ion channel subunit 1)
- CLBA1 (clathrin binding box of aftiphilin containing 1)
- MTSS2 (MTSS I-BAR domain containing 2)
- GPC1 (glypican 1)
- NAT14 (N-acetyltransferase 14 (putative))
- POMGNT1 (protein O-linked mannose N-acetylglucosaminyltransferase 1 (beta 1,2-))
- SYDE1 (synapse defective Rho GTPase activating protein 1)
- NT5DC2 (5'-nucleotidase domain containing 2)
- PLXNB1 (plexin B1)
- OBSL1 (obscurin like cytoskeletal adaptor 1)
- B9D1 (B9 domain containing 1)
- B4GALT2 (beta-1,4-galactosyltransferase 2)
- TBC1D16 (TBC1 domain family member 16)
- PLEKHH3 (pleckstrin homology, MyTH4 and FERM domain containing H3)
- TMEM201 (transmembrane protein 201)
- ZDHHC9 (zDHHC palmitoyltransferase 9)
- GTF2IRD1 (GTF2I repeat domain containing 1)
- RBFOX2 (RNA binding fox-1 homolog 2)
- SEZ6L2 (seizure related 6 homolog like 2)
- EMC1 (ER membrane protein complex subunit 1)
- MEGF8 (multiple EGF like domains 8)
- GPR161 (G protein-coupled receptor 161)
- ADCY6 (adenylate cyclase 6)
- ARHGAP39 (Rho GTPase activating protein 39)
- DLG5 (discs large MAGUK scaffold protein 5)
- ARMC9 (armadillo repeat containing 9)
- CSNK1E (casein kinase 1 epsilon)
- FJX1 (four-jointed box kinase 1)
- CDH24 (cadherin 24)
- CHST3 (carbohydrate sulfotransferase 3)
- CD276 (CD276 molecule)
- APLP1 (amyloid beta precursor like protein 1)
- MPP3 (MAGUK p55 scaffold protein 3)
- MTCL1 (microtubule crosslinking factor 1)
- TLCD5 (TLC domain containing 5)
- TENM3 (teneurin transmembrane protein 3)
- B4GALNT1 (beta-1,4-N-acetyl-galactosaminyltransferase 1)
- KIF7 (kinesin family member 7)
- MAST2 (microtubule associated serine/threonine kinase 2)
- GOLGA2P7 (GOLGA2 pseudogene 7)
- NCS1 (neuronal calcium sensor 1)
- MAPK8IP1 (mitogen-activated protein kinase 8 interacting protein 1)
- CERS1 (ceramide synthase 1)
- ANKRD13B (ankyrin repeat domain 13B)
- PACSIN3 (protein kinase C and casein kinase substrate in neurons 3)
- FGD1 (FYVE, RhoGEF and PH domain containing 1)
- CASKIN2 (CASK interacting protein 2)
- MORN4 (MORN repeat containing 4)
- GNA11 (G protein subunit alpha 11)
- EPB41L1 (erythrocyte membrane protein band 4.1 like 1)
- FOXRED2 (FAD dependent oxidoreductase domain containing 2)
- PTPN21 (protein tyrosine phosphatase non-receptor type 21)
- ERCC2 (ERCC excision repair 2, TFIIH core complex helicase subunit)
- DDR1 (discoidin domain receptor tyrosine kinase 1)
- LRP4 (LDL receptor related protein 4)
- TMEM132A (transmembrane protein 132A)
- FKBP10 (FKBP prolyl isomerase 10)
- KIAA1549 (KIAA1549)
- MAPK12 (mitogen-activated protein kinase 12)
